Interphalangeal joint erosions
Homo sapiens, Human Phenotype Ontology gene annotations

Identifier: HP:0006252
Parent terms: is a Abnormal phalangeal joint morphology of the hand

Genes with this phenotype in their diseases (6):
- CD244 (CD244 molecule): rheumatoid arthritis (OMIM:180300)
- CIITA (class II major histocompatibility complex transactivator): rheumatoid arthritis (OMIM:180300)
- IL10 (interleukin 10): rheumatoid arthritis (OMIM:180300)
- MMP2 (matrix metallopeptidase 2): multicentric osteolysis, nodulosis, and arthropathy (OMIM:259600, 1/1)
- NFKBIL1 (NFKB inhibitor like 1): rheumatoid arthritis (OMIM:180300)
- SLC22A4 (solute carrier family 22 member 4): rheumatoid arthritis (OMIM:180300)
